GO term: detoxification of arsenic-containing substance
Species: Mus musculus
Database: Gene Ontology annotations
Description: Any process that reduces or removes the toxicity of compounds containing arsenic, including arsenates, arsenites, and arsenides. These include transport of such compounds away from sensitive areas and to compartments or complexes whose purpose is sequestration of arsenic or arsenic-containing compounds.
Identifier: GO:0071722
Synonyms: detoxification of arsenic
Parent terms: is a detoxification; part of response to arsenic-containing substance
Aspect: biological process
Evidence codes: IMP mutant phenotype

Genes annotated directly (1):
- Aqp9 (aquaporin 9): involved in, IMP PMID:19805235
